Organism: Homo sapiens
Source: miEAA, GO Annotations indirect mature

microRNAs (28):
hsa-miR-192-5p, hsa-miR-5698, hsa-miR-570-3p, hsa-miR-711, hsa-miR-193b-3p, hsa-miR-7111-5p, hsa-miR-155-5p, hsa-miR-4318, hsa-miR-4635, hsa-miR-7114-5p, hsa-miR-7706, hsa-miR-328-5p, hsa-miR-4800-5p, hsa-miR-7109-5p, hsa-miR-6887-5p, hsa-miR-885-5p, hsa-miR-6885-5p, hsa-miR-6870-5p, hsa-miR-215-5p, hsa-miR-7106-5p, hsa-miR-3121-3p, hsa-miR-3138, hsa-miR-4723-5p, hsa-miR-6795-5p, hsa-miR-4252,
hsa-miR-766-5p, hsa-miR-943, hsa-miR-6825-5p

microRNA set: meiotic recombination checkpoint signaling (GO:0051598)
